Factor: Q86MH8 (part 3 of 3)
Species: Caenorhabditis elegans
Database: GTRD 18.06
Method: at least one ChIP-seq meta-cluster of the factor in the promoter, -1000 to +100 bp from the transcription start site

Bound genes, continued:
prx-5, prx-6, pry-1, psa-3, psf-1, psf-2, psme-4, ptc-1, ptp-4A2, ptps-1, ptr-16, ptr-21, ptrn-1, pud-3, puf-12, puf-9, pus-1, pvf-1, pxmp-4, pyc-1, pycr-1, pygo-1, pyk-2, pyp-1, pyr-1,
R01B10.2, R01B10.7, R01E6.19, R01H5.2, R01H5.t1, R02D3.8, R02D5.21, R02D5.22, R02D5.23, R02D5.3, R02E12.9, R03E1.t1, R03E1.t2, R03E9.10, R03E9.7, R03G5.6, R03G8.4, R03H10.1, R03H10.2, R04A9.3, R04A9.t1, R04B5.5, R04B5.6, R04D3.t2, R04D3.t3,
R04E5.16, R04E5.17, R04E5.9, R04E5.t3, R04E5.t5, R04E5.t6, R04F11.2, R04F11.5, R05D7.3, R05D7.8, R05D7.9, R05F9.14, R05F9.9, R05G6.10, R05G6.4, R05G6.5, R05H10.1, R05H5.3, R06C1.10, R06C1.12, R06C1.4, R06C1.8, R06F6.12, R06F6.8, R07B1.18,
R07B1.5, R07B5.11, R07B7.10, R07B7.8, R07C12.2, R07E3.1, R07E3.4, R07E4.1, R07E4.3, R07E4.5, R07E5.16, R07E5.7, R07G3.12, R07G3.14, R07G3.16, R08B4.10, R08D7.4, R08F11.1, R08H2.16, R09A1.3, R09E10.15, R09E10.8, R09E10.t1, R09F10.1, R09F10.16,
R09H10.5, R102.11, R102.4, R106.6, R106.8, R107.5, R10D12.13, R10E11.10, R10E11.5, R10E11.6, R10E4.1, R10E8.1, R10E8.3, R10E8.4, R10E8.6, R10E8.8, R10H1.1, R10H10.3, R11.t1, R11.t2, R11.t3, R119.5, R11A5.6, R11B5.11, R11B5.12,
R11B5.3, R11B5.8, R11B5.t1, R11B5.t2, R11B5.t3, R11E3.1, R11E3.16, R11F4.1, R11F4.2, R11F4.5, R11F4.6, R11H6.2, R11H6.5, R12A1.5, R12B2.10, R12B2.7, R12C12.13, R12C12.5, R12C12.6, R12C12.7, R12C12.8, R12C12.9, R12E2.13, R12E2.17, R12G8.3,
R12G8.4, R13.6, R13A5.11, R13A5.16, R13D7.5, R13G10.5, R13H4.11, R13H4.6, R13H8.4, R148.3, R151.11, R151.12, R160.11, R166.2, R186.3, R186.8, R193.2, R31.2, R31.7, R53.11, R53.4, R53.5, R53.9, R74.11, rab-1,
rab-18, rab-19, rab-3, rab-39, rab-5, rab-7, rab-8, rabi-1, rabn-5, rabr-1, rack-1, rad-23, rad-51, rad-54.L2, rae-1, ragc-1, ral-1, ran-1, ran-4, ran-5, ras-1, ras-2, rbbp-5, rbc-2, rbd-1,
rbg-1, rbg-2, rbg-3, rbm-12, rbm-25, rbm-26, rbm-3.1, rbm-3.2, rbm-39, rbm-42, rbm-5, rbm-7, rbmx-2, rbpl-1, rbr-2, rbx-1, rbx-2, rcat-1, rcor-1, rde-10, rde-2, rde-4, rde-8, reps-1, rfc-2,
rfc-4, rfgp-1, rfgp-2, rfip-1, rfp-1, rft-2, rfth-1, rga-1, rga-2, rga-8, rgef-1, rgs-5, rgs-7, rha-1, rheb-1, rhgf-3, rhy-1, rib-1, rib-2, ric-19, rict-1, rif-1.1, ril-2, riok-1, riok-2,
rmd-2, rme-1, rme-4, rml-1, rncs-1, rnf-1, rnf-121, rnf-145, rnh-1.3, rnh-2, rnp-2, rnp-6, rocf-1, rom-1, rom-4, rom-5, romo-1, rop-1, rotr-1, rpa-2, rpac-19, rpb-11, rpb-12, rpb-3, rpb-4,
rpb-7, rpia-1, rpl-10a, rpl-10L, rpl-11.2, rpl-12, rpl-13, rpl-14, rpl-15, rpl-17, rpl-18, rpl-18A, rpl-19, rpl-21, rpl-22, rpl-23, rpl-23A.2, rpl-24, rpl-26, rpl-27A, rpl-28, rpl-29, rpl-3, rpl-30, rpl-31,
rpl-32, rpl-34, rpl-35, rpl-35A, rpl-36, rpl-36A, rpl-37.1, rpl-37A, rpl-38, rpl-39, rpl-4, rpl-41.2, rpl-5, rpl-6, rpl-7A, rpl-8, rpl-9, rplp-2.1, rpn-11, rpn-12, rpn-13, rpn-2, rpn-3, rpn-5, rpn-6.1,
rpn-9, rpr-1, rps-10, rps-11, rps-12, rps-13, rps-14, rps-15, rps-15A, rps-17, rps-18, rps-19, rps-2, rps-20, rps-21, rps-23, rps-24, rps-25, rps-26, rps-27, rps-27A, rps-28, rps-29, rps-3, rps-3A,
rps-4, rps-5, rps-6, rps-7, rps-8, rps-9, rpsa-1, rpt-1, rpt-2, rpt-3, rpt-4, rrf-2, rsa-2, rsd-3, rsl-24D1, rsp-1, rsp-2, rsp-3, rsp-5, rsp-6, rsp-7, rsp-8, rsr-1, rsu-1, rtcb-1,
rte-1, rte-2, rte-3, rte-4, rte-5, rtw-5, rtw-6, rund-1, ruvb-1, ruvb-2, sac-2, sacm-1L, saeg-1, saeg-2, sago-1, sams-3, samt-1, san-1, sap-140, sar-1, sas-4, sas-5, sas-6, sax-1, sax-2,
scav-1, scav-3, scav-4, scav-5, scav-6, scc-1, scc-2, scd-1, scl-2, scl-3, sco-1, scpl-3, scpr-1, scyl-1, sdc-1, sdc-2, sdc-3, sdha-1, sdhd-1, sdpn-1, sds-22, sdz-1, sdz-24, sdz-35, sec-10,
sec-12, sec-15, sec-16A.2, sec-22, sec-24.1, sec-3, sec-61.A, sec-61.B, sec-61.G, sec-62, seip-1, sek-3, sek-4, sel-10, sel-5, sel-9, selt-1.1, sem-5, semo-1, sep-1, serp-1.1, serp-1.2, set-16, set-2, set-21,
set-26, set-4, set-6, sftb-1, sftb-2, sftb-6, sftd-3, sfxn-1.2, sfxn-1.5, sfxn-5, sgca-1, sgk-1, sgt-1, shc-1, shc-2, shpk-1, sid-1, sid-2, sid-3, sid-5, simr-1, sin-3, sip-1, sir-2.1, sir-2.2,
ska-1, ska-3, skn-1, skr-1, skr-11, skr-16, skr-19, slc-17.4, slc-17.6, slc-25A18.1, slc-25A21, slc-25A37, slc-25A42, slc-25A51, slc-36.1, slc-36.2, slc-36.4, slc-46A, slc-9B.2, slcf-1, slcr-46.1, slcr-46.3, sld-2, slmp-1, slrp-1,
sls-2.1, sls-2.10, sls-2.13, sls-2.16, sls-2.17, sls-2.18, sls-2.19, sls-2.2, sls-2.3, sls-2.4, sls-2.5, sls-2.6, sls-2.7, sls-2.8, sls-2.9, sluh-7, sly-1, sma-1, sma-10, sma-2, sma-3, sma-5, sma-9, smap-1, smc-3,
smc-4, smc-5, smc-6, smcl-1, smcr-8, smd-1, smg-1, smg-2, smg-8, smgl-1, smgl-2, smo-1, smr-1, smrd-1, sms-2, sms-3, smu-1, smu-2, smy-2, smy-3, sna-3, snb-1, snf-1, snf-10, snf-6,
snf-7, snpc-3.4, snpc-4, snr-1, snr-2, snr-3, snr-4, snrp-3, snrp-40.1, snt-2, snt-4, snt-5, snu-13, snu-23, snu-66, snx-1, snx-13, snx-27, snx-6, soc-2, sod-1, sod-2, sod-4, sop-2, sop-3,
sor-3, spas-1, spat-1, spat-2, spat-3, spc-1, spcs-2, spd-1, spd-2, spd-5, spds-1, spe-36, spe-39, spe-46, spe-48, spe-54, spgt-1, sph-1, sphk-1, spig-12, spig-18, spin-3, spin-4, spk-1, spl-1,
spn-4, spo-11, spot-1, spp-1, spp-14, spp-18, spp-2, spp-25, spp-26, spp-3, spp-31, spp-5, spp-6, spp-8, spr-2, spr-3, spsb-1, sptf-2, sptl-1, sptl-2, sptl-3, sqd-1, sqrd-1, sqst-5, sqv-3,
sqv-4, sqv-6, sqv-8, srbc-79, srd-26, srd-35, srdf-3, srdh-1, sre-23, sre-48, srf-3, srg-16, srg-19, srg-34, srh-16, srh-267, srh-269, srh-35, srh-76, srh-83, srh-89, sri-38, sri-39, sri-5, srj-29,
srj-49, srlf-36, srlf-7, srp-7, srpa-68, srpr-1.1, srpr-1.2, srpr-2.1, srpr-2.2, srr-10, srr-2, srr-4, srrt-1, srv-1, srw-70, srw-86, srx-21, srx-89, srz-56, srz-62, srz-97, ssb-1, ssup-72, sta-1, stam-1,
stau-1, stc-1, sth-1, sti-1, stl-1, stn-2, sto-4, str-101, str-117, str-176, str-7, strl-1, strm-1, sucl-1, suco-1, suf-1, sulp-2, sulp-8, suox-1, sup-17, sup-21, sup-24, sup-28, sup-35, sup-36,
sup-37, sup-39, sup-5, sup-6, sup-7, supr-1, sur-2, sur-5, sur-7, svct-1, svh-5, swp-1, sws-1, swsn-1, swsn-3, swsn-4, swsn-6, swsn-7, syd-2, syf-1, syf-2, sym-2, sym-3, sym-4, symk-1,
sys-1, sysm-1, syx-5, szy-20, T01B4.4, T01B4.7, T01B4.8, T01B4.t1, T01B4.t4, T01B6.8, T01B7.5, T01C1.9, T01C1.t1, T01C3.11, T01C3.13, T01C8.3, T01G1.t2, T01H3.2, T01H3.3, T01H3.6, T01H3.7, T01H3.8, T01H3.9, T02C12.6, T02D1.8,
T02E1.2, T02E1.9, T02G6.12, T02G6.t1, T03A1.5, T03E6.t1, T03F1.12, T03F6.3, T03F7.14, T03F7.5, T03F7.7, T03F7.8, T03G6.5, T03G6.t1, T04A8.17, T04A8.8, T04B8.5, T04C10.7, T04C10.8, T04C12.16, T04C12.18, T04C12.21, T04C12.24, T04C12.8, T04C9.10,
T04C9.2, T04D3.10, T04D3.5, T04D3.t1, T04D3.t2, T04D3.t3, T04F3.4, T04F3.6, T04F8.15, T04F8.2, T04F8.7, T04F8.t1, T05A12.3, T05A12.4, T05A12.7, T05A6.10, T05A6.13, T05A6.14, T05A6.15, T05A6.16, T05A6.19, T05A8.9, T05B11.10, T05E7.1, T05G5.5,
T05H4.15, T05H4.16, T05H4.3, T06A4.6, T06C12.12, T06C12.16, T06D8.11, T06D8.17, T06D8.9, T06E8.2, T06E8.3, T06E8.6, T06G6.13, T06G6.15, T06H11.17, T06H11.18, T06H11.20, T06H11.t1, T06H11.t2, T07A9.12, T07A9.15, T07D3.11, T07D3.2, T07D3.4, T07D3.9,
T07D4.5, T07E3.4, T07F10.3, T07F10.9, T07H3.9, T07H6.t1, T07H6.t2, T08A9.15, T08A9.t1, T08B1.1, T08B2.13, T08B2.t1, T08B6.64, T08G11.9, T08G5.11, T08G5.18, T08G5.3, T09A5.15, T09A5.17, T09A5.20, T09B4.21, T09B4.5, T09B4.t1, T09B4.t2, T09B9.4,
T09E11.11, T09F3.4, T09F3.6, T10B11.6, T10B5.10, T10B5.13, T10B5.3, T10B5.4, T10B9.11, T10B9.12, T10C6.15, T10C6.6, T10D4.6, T10E9.2, T10E9.8, T11F9.24, T11F9.25, T11G6.2, T11G6.4, T12B5.16, T12B5.9, T12C9.8, T12D8.5, T12G3.11, T12G3.2,
T12G3.9, T13A10.1, T13C5.6, T13G4.4, T13H10.7, T13H2.9, T13H5.1, T14B4.3, T14B4.t1, T14F9.13, T14F9.16, T14F9.19, T14F9.2, T14F9.20, T14F9.t1, T14G11.1, T14G8.3, T15B12.1, T15B12.t1, T16D1.t1, T16G1.18, T16G1.4, T16G1.6, T16G1.7, T16G1.9,
T16G12.1, T18D3.14, T18D3.6, T18D3.t1, T19A5.13, T19A5.8, T19A6.1, T19B4.8, T19C3.11, T19C3.4, T19C4.11, T19C4.16, T19C9.8, T19D2.10, T19D2.11, T19D2.5, T19D7.11, T19D7.6, T19E7.22, T19E7.25, T19E7.26, T19E7.6, T19H12.2, T19H5.4, T19H5.6,
T20B12.12, T20B12.3, T20D4.13, T20F10.2, T20F7.1, T20G5.15, T21B10.3, T21B4.18, T21B4.19, T21B4.20, T21B4.t1, T21B6.6, T21C12.10, T21D12.7, T21E3.2, T21G5.7, T21H3.1, T21H3.6, T21H3.8, T21H3.9, T21H8.8, T22A3.11, T22A3.t1, T22B7.7, T22C1.1,
T22C1.11, T22C1.12, T22C1.17, T22D1.22, T22F3.2, T22F3.t2, T22F7.t1, T23B12.6, T23E1.7, T23F1.8, T23F1.9, T23F1.t1, T23F11.10, T23F2.3, T23F6.3, T23G11.1, T23G11.11, T23G11.12, T23G11.7, T23H2.3, T23H4.t1, T24A11.10, T24A11.11, T24A11.5, T24A11.6,
T24A11.7, T24A11.8, T24A6.20, T24B8.12, T24B8.19, T24B8.21, T24B8.22, T24B8.3, T24B8.7, T24C12.3, T24D8.11, T24D8.16, T24E12.13, T24G10.2, T24H10.1, T24H10.11, T24H7.6, T25B2.2, T25B6.10, T25B6.t2, T25C12.8, T25D10.1, T25E4.3, T25E4.t1, T25G12.1,
T25G12.15, T25G3.1, T26A5.10, T26A8.6, T26C11.10, T26C11.4, T26C11.t1, T26C12.1, T26E3.4, T26G10.1, T26H2.15, T26H5.10, T26H5.11, T26H5.14, T26H5.4, T26H5.9, T27A1.1, T27A3.12, T27A3.8, T27A3.9, T27A8.8, T27D1.4, T27D12.10, T27E4.13, T27E9.2,
T27F7.8, T28B11.1, T28B11.12, T28B11.13, T28B11.14, T28B11.17, T28B11.18, T28B4.14, T28B4.t1, T28B8.1, T28C6.8, T28D6.10, T28D6.12, T28D6.13, T28D6.15, T28F2.1, T28F2.2, T28F2.t1, T28F4.1, T28F4.4, T28H10.2, taap-1, taf-10, taf-11.1, taf-11.3,
taf-12, taf-3, taf-4, taf-5, tag-123, tag-124, tag-243, tag-266, tag-267, tag-273, tag-280, tag-281, tag-294, tag-30, tag-322, tag-325, tag-340, tag-342, tag-343, tag-353, tag-52, tag-65, tag-77, tag-96, tank-1,
tap-1, tars-1, tasp-1, tat-4, tatn-1, tax-6, tba-2, tba-4, tbb-1, tbc-1, tbc-11, tbc-14, tbc-18, tbc-6, tbck-1, tbg-1, tbx-2, tcer-1, tctn-1, tdo-2, tdpt-1, teg-1, tent-5, tex-2, tfg-1,
tftc-1, tgn-38, thk-1, thn-1, thn-2, thoc-3, thoc-5, thoc-7, thum-1, tiar-1, tiar-2, tif-1A, tig-2, tig-3, tim-1, timm-17B.1, timm-23, tin-13, tin-9.2, tipn-1, tir-1, tkt-1, tli-1, tmbi-4, tmed-1,
tmed-10, tmed-3, tmem-107, tmem-131, tmem-184, toc-1, toe-2, tofu-1, tom-1, tomm-20, top-2, tos-1, tpa-1, tpp-2, tra-1, trak-1, tram-1, trap-1, trap-2, trap-3, trap-4, tre-1, trhr-1, trm-1, trm-2A,
trm-61A, trpl-5, trpp-10, trpp-12, trpp-9, trr-1, trx-3, try-10, try-3, try-5, tsct-1, tsn-1, tsp-13, tsp-2, tsp-21, tsr-2, ttb-1, ttbk-5, ttc-36, ttc-37, ttc-4, ttc-7, ttll-15, ttll-9, ttm-1,
ttm-5, ttr-15, ttr-23, ttr-34, ttr-36, ttr-37, ttr-39, ttr-44, ttr-45, ttr-46, ttr-47, ttr-48, ttr-49, tts-1, ttx-7, tub-2, tufm-1, tufm-2, twf-2, twk-10, twk-26, twk-33, twk-5, txbp-3, txdc-9,
txt-4, tyms-1, tyr-3, uaf-2, uba-1, uba-2, uba-5, ubc-12, ubc-19, ubc-25, ubc-3, ubc-6, ubc-7, ubc-9, ubh-4, ubl-5, ubq-1, ubq-2, ubql-1, ubr-4, ubr-5, ubxn-1, ubxn-2, ubxn-3, ubxn-6,
ucr-1, ucr-2.1, ucr-2.2, uda-1, uev-1, ufbp-1, ufc-1, ufd-2, ufd-3, uggt-1, uggt-2, ugt-1, ugt-11, ugt-12, ugt-13, ugt-15, ugt-16, ugt-17, ugt-19, ugt-20, ugt-22, ugt-23, ugt-26, ugt-28, ugt-33,
ugt-34, ugt-37, ugt-39, ugt-4, ugt-40, ugt-41, ugt-43, ugt-46, ugt-47, ugt-48, ugt-49, ugt-5, ugt-50, ugt-51, ugt-53, ugt-54, ugt-58, ugt-61, ugt-62, ugt-64, ugt-9, ugtp-1, umps-1, unc-108, unc-11,
unc-112, unc-115, unc-116, unc-14, unc-16, unc-23, unc-25, unc-26, unc-37, unc-40, unc-43, unc-51, unc-59, unc-62, unc-76, unc-85, unc-94, uncp-18, unk-1, upb-1, uri-1, urm-1, use-1, usp-14, usp-3,
usp-39, usp-4, usp-48, usp28, utx-1, vab-10, vab-19, vars-1, VB0395L.1, vbh-1, VC5.2, vdac-1, ver-3, ver-4, VF13D12L.3, VF15C11L.1, vgln-1, vha-1, vha-12, vha-13, vha-15, vha-16, vha-3, vha-6, vha-8,
vha-9, vhp-1, vig-1, vit-2, vnut-1, vpat-1, vpr-1, vps-13D, vps-2, vps-24, vps-25, vps-26, vps-28, vps-32.1, vps-33.1, vps-35, vps-36, vps-37, vps-4, vps-45, vps-50, vps-51, vps-60, vps-72, vrp-1,
vtip-1, vwa-8, W01A11.1, W01A8.8, W01C8.13, W01C8.5, W01C9.6, W01D2.3, W01D2.7, W01D2.8, W01D2.9, W01F3.2, W01G7.4, W01H2.11, W02A2.9, W02B12.1, W02C12.4, W02D7.8, W02D9.2, W02F12.4, W02G9.7, W02G9.9, W02G9.t1, W02G9.t2, W02H3.1,
W02H3.t1, W02H5.11, W02H5.17, W02H5.2, W03A5.2, W03A5.8, W03B1.17, W03B1.5, W03C9.11, W03C9.5, W03C9.9, W03C9.t1, W03D8.2, W03F8.4, W03F9.1, W03F9.2, W03F9.4, W03G1.2, W03G11.t1, W03H9.2, W04A4.7, W04A8.6, W04B5.3, W04B5.5, W04C9.2,
W04C9.4, W04C9.6, W04D12.2, W04D2.13, W04D2.14, W04D2.4, W04D2.7, W04E12.12, W04G3.11, W05B2.8, W05B5.1, W05H12.4, W05H7.1, W05H9.4, W06A7.6, W06B11.7, W06B11.9, W06D4.3, W06F12.5, W06F12.8, W06G6.17, W06G6.18, W06G6.19, W06G6.20, W06G6.t2,
W06G6.t3, W06H8.12, W06H8.15, W06H8.17, W06H8.5, W06H8.6, W07A12.8, W07E11.1, W07E11.7, W07G1.25, W07G4.11, W08E12.7, W08E3.4, W08F4.17, W08G11.6, W09B6.4, W09C2.10, W09C5.1, W09D6.10, W09D6.5, W09D6.t1, W09D6.t2, W09G10.t1, W09G10.t2, W09G10.t3,
W09G12.7, W09G3.6, W10G11.t1, W10G11.t2, wac-1.1, wah-1, wapl-1, WBGene00014038, WBGene00014465, WBGene00016041, WBGene00019359, WBGene00020681, WBGene00021803, WBGene00195249, wbp-11, wbp-4, wdr-23, wdr-46, wdr-48, wdr-5.1, wdr-5.2, wdr-5.3, wdr-62, wee-1.3, wht-1,
wht-2, wht-3, wht-7, wip-1, wrb-1, wrk-1, wrm-1, wrt-3, wshc-2, wshc-4, wts-1, wve-1, wwp-1, xbp-1, xbx-9, xdh-1, xnd-1, xnp-1, xpf-1, xpo-2, xpo-3, xpo-7, xrep-4, Y102A11A.1, Y102A11A.9,
Y104H12A.t1, Y105C5A.1268, Y105C5A.1272, Y105C5A.1276, Y105C5A.1277, Y105C5A.13, Y105C5A.24, Y105C5A.t1, Y105C5A.t2, Y105C5B.1419, Y105C5B.19, Y105C5B.9, Y105C5B.t2, Y105C5B.t3, Y105E8A.27, Y105E8A.41, Y105E8A.42, Y105E8A.43, Y105E8A.44, Y105E8A.47, Y105E8A.49, Y105E8B.15, Y105E8B.7, Y106G6D.5, Y106G6D.6,
Y106G6D.8, Y106G6E.7, Y106G6H.1, Y106G6H.16, Y110A2AL.16, Y110A2AL.t2, Y110A7A.23, Y111B2A.12, Y111B2A.25, Y111B2A.31, Y111B2A.32, Y111B2A.33, Y111B2A.34, Y113G7A.13, Y113G7B.26, Y116A8C.29, Y116A8C.30, Y116A8C.50, Y116A8C.9, Y116F11A.8, Y116F11A.9, Y116F11A.t1, Y116F11B.6, Y119C1A.1, Y119C1B.10,
Y119D3B.12, Y14H12A.1, Y14H12A.2, Y14H12A.3, Y14H12A.4, Y15E3A.13, Y15E3A.8, Y17D7B.10, Y17D7B.4, Y17D7B.7, Y17D7C.2, Y17D7C.3, Y17G7B.18, Y17G7B.25, Y17G7B.8, Y17G9B.5, Y18D10A.22, Y18D10A.28, Y18D10A.3, Y18D10A.4, Y18H1A.11, Y18H1A.17, Y20C6A.1, Y22D7AL.10, Y22D7AL.17,
Y22D7AL.19, Y22D7AL.4, Y22D7AL.6, Y22D7AL.t3, Y22D7AL.t4, Y22D7AR.2, Y22D7AR.6, Y22F5A.9, Y23H5B.10, Y23H5B.7, Y24D9A.10, Y24D9A.6, Y24D9A.9, Y24F12A.1, Y25C1A.13, Y25C1A.8, Y25C1A.t1, Y25C1A.t2, Y26D4A.21, Y2H9A.4, Y32B12B.2, Y32B12C.1, Y32F6B.1, Y32H12A.8, Y34B4A.13,
Y34B4A.15, Y34B4A.2, Y34B4A.7, Y34D9A.3, Y37A1A.4, Y37A1B.333, Y37A1B.334, Y37A1B.335, Y37A1B.336, Y37A1B.t1, Y37B11A.3, Y37D8A.4, Y37E11AM.2, Y37E11C.3, Y37E3.20, Y37E3.21, Y37E3.22, Y37E3.27, Y37E3.29, Y37F4.6, Y37H9A.5, Y38A10A.10, Y38A10A.7, Y38A10A.8, Y38C1AA.1,
Y38C1BA.1, Y38E10A.22, Y38E10A.24, Y38E10A.30, Y38E10A.31, Y38E10A.33, Y38E10A.t1, Y38F2AL.10, Y38F2AL.12, Y38F2AL.8, Y38F2AR.12, Y38F2AR.14, Y38F2AR.16, Y38F2AR.20, Y38F2AR.21, Y39A1A.21, Y39A1A.22, Y39A1A.28, Y39A1A.29, Y39A1A.t1, Y39A1B.8, Y39A3A.8, Y39A3CL.7, Y39B6A.1, Y39B6A.21,
Y39B6A.3, Y39B6A.34, Y39B6A.37, Y39B6A.41, Y39B6A.43, Y39B6A.5, Y39B6A.t8, Y39B6A.t9, Y39E4B.10, Y39E4B.6, Y39G10AR.11, Y39G10AR.24, Y39G10AR.26, Y39G10AR.28, Y39G10AR.29, Y39G10AR.31, Y39G8B.1, Y39G8B.12, Y39G8B.2, Y40B1A.5, Y40C5A.16, Y40C5A.17, Y40C5A.20, Y40C5A.21, Y40C7B.4,
Y40H7A.10, Y40H7A.11, Y41C4A.11, Y41C4A.12, Y41C4A.22, Y41C4A.23, Y41C4A.24, Y41C4A.25, Y41C4A.9, Y41D4A.4, Y41D4A.6, Y41D4B.17, Y41D4B.29, Y41D4B.31, Y41D4B.4, Y41D4B.6, Y41E3.1, Y41E3.459, Y41E3.8, Y42A5A.1, Y42A5A.11, Y42H9AR.1, Y42H9AR.4, Y42H9AR.5, Y42H9B.7,
Y43C5A.2, Y43D4A.5, Y43D4A.t1, Y43D4A.t2, Y43F4A.5, Y43F4A.6, Y43F4A.t1, Y43F4A.t2, Y43F4B.10, Y43F8B.12, Y43F8B.2, Y43F8B.23, Y43F8B.9, Y43F8C.13, Y43F8C.22, Y43F8C.3, Y43F8C.7, Y43F8C.t6, Y44A6C.4, Y44A6D.5, Y44E3A.1, Y45F10D.7, Y45G12B.2, Y45G12C.1, Y46E12BL.2,
Y46E12BL.7, Y46E12BL.8, Y46E12BL.9, Y46G5A.15, Y46G5A.18, Y46G5A.36, Y46G5A.40, Y46H3A.5, Y46H3D.9, Y47D3A.1, Y47D3A.14, Y47D3B.22, Y47D3B.23, Y47D3B.24, Y47G6A.22, Y47G6A.3, Y47G6A.5, Y47G7B.2, Y47H10A.3, Y47H9C.14, Y47H9C.8, Y48A6B.3, Y48A6C.4, Y48B6A.18, Y48B6A.21,
Y48B6A.23, Y48C3A.20, Y48C3A.25, Y48G1C.8, Y48G8AL.13, Y48G8AL.17, Y48G8AL.18, Y48G8AL.19, Y48G8AR.5, Y48G8AR.6, Y49E10.18, Y49E10.21, Y49E10.34, Y49E10.36, Y49E10.5, Y49F6B.2, Y49F6B.8, Y49G5B.3, Y4C6B.3, Y4C6B.t1, Y4C6B.t2, Y50D4A.4, Y50D4B.1, Y50D4B.8, Y50D4C.10,
Y50D4C.5, Y50D4C.9, Y50D7A.8, Y51A2D.13, Y51A2D.35, Y51A2D.37, Y51F10.12, Y51F10.7, Y51H4A.939, Y51H4A.t4, Y51H7BR.9, Y51H7BR.t1, Y51H7C.7, Y52B11A.19, Y52B11A.3, Y53C10A.17, Y53C10A.18, Y53C10A.20, Y53C10A.6, Y53C12A.12, Y53C12A.3, Y53C12A.t1, Y53C12B.1, Y53C12B.7, Y53F4B.11,
Y53F4B.39, Y53F4B.47, Y53F4B.48, Y53F4B.54, Y53F4B.9, Y53G8AL.3, Y53G8AM.8, Y53G8AR.10, Y53G8B.2, Y53G8B.t4, Y53G8B.t5, Y54E10A.11, Y54E10A.19, Y54E10A.26, Y54E10A.28, Y54E10A.29, Y54E10BR.2, Y54E2A.10, Y54E5A.5, Y54E5A.8, Y54F10AM.6, Y54F10AM.8, Y54F10BM.19, Y54G11A.17, Y54G11A.2,
Y54G11A.7, Y54G2A.18, Y54G2A.28, Y54G2A.44, Y54G2A.45, Y54G2A.49, Y54G2A.52, Y54G2A.58, Y54G2A.67, Y54G2A.70, Y54G2A.73, Y54G2A.t2, Y54G2A.t3, Y54G2A.t5, Y54G9A.12, Y55F3AM.9, Y55F3AR.2, Y55F3BR.1, Y55F3BR.11, Y55F3BR.13, Y55F3BR.15, Y55F3BR.16, Y55F3BR.17, Y55F3BR.19, Y55F3BR.6,
Y55F3BR.9, Y55F3BR.t1, Y56A3A.31, Y56A3A.33, Y56A3A.37, Y56A3A.38, Y56A3A.6, Y56A3A.7, Y57A10A.14, Y57A10A.37, Y57A10A.38, Y57A10A.39, Y57A10C.9, Y57E12AL.1, Y57E12AL.6, Y57G11A.225, Y57G11B.4, Y57G11B.t1, Y57G11C.1135, Y57G11C.1146, Y57G11C.22, Y57G11C.3, Y57G11C.33, Y57G11C.5, Y57G7A.1,
Y58A7A.11, Y58A7A.3, Y58A7A.5, Y59A8B.24, Y59A8B.37, Y59C2A.3, Y59E1B.5, Y59E1B.t2, Y59E9AL.36, Y60A3A.21, Y60A3A.24, Y60A3A.25, Y60A3A.34, Y61A9LA.10, Y62E10A.13, Y62E10A.20, Y62F5A.12, Y65A5A.1, Y65A5A.25, Y65A5A.26, Y65A5A.t1, Y65A5A.t2, Y65A5A.t3, Y65A5A.t4, Y65B4BR.1,
Y65B4BR.10, Y66A7A.7, Y66D12A.24, Y66H1A.5, Y67A10A.14, Y67D2.2, Y67D8A.6, Y67D8A.7, Y67H2A.2, Y68A4B.3, Y69A2AR.18, Y69A2AR.28, Y69A2AR.39, Y69A2AR.41, Y69A2AR.t2, Y69H2.7, Y69H2.9, Y6E2A.4, Y6G8.2, Y6G8.9, Y70C5A.3, Y70C5A.5, Y71A12B.22, Y71A12B.30, Y71A12B.31,
Y71D11A.7, Y71F9AL.10, Y71F9AL.19, Y71F9AL.21, Y71F9AL.9, Y71F9AM.7, Y71F9AR.7, Y71F9B.1, Y71F9B.6, Y71F9B.9, Y71G12A.4, Y71G12B.13, Y71G12B.30, Y71G12B.35, Y71G12B.37, Y71H2AL.3, Y71H2AM.11, Y71H2AM.12, Y71H2AM.20, Y71H2AM.3, Y71H2B.8, Y71H9A.9, Y73B6BL.282, Y73B6BL.283, Y73B6BL.284,
Y73B6BL.29, Y73B6BL.31, Y73B6BL.t1, Y73C8B.1, Y73C8B.2, Y73C8B.3, Y73C8B.5, Y73C8B.9, Y73E7A.1, Y73F8A.1160, Y73F8A.1162, Y73F8A.1165, Y74C10AR.2, Y74C9A.6, Y75B12B.11, Y75B12B.12, Y75B12B.16, Y75B8A.23, Y75B8A.28, Y75B8A.31, Y75B8A.41, Y75B8A.48, Y75B8A.49, Y75B8A.50, Y75B8A.57,
Y75B8A.6, Y75B8A.7, Y76A2B.10, Y76A2B.9, Y76B12C.6, Y77E11A.18, Y77E11A.7, Y7A5A.13, Y7A5A.16, Y7A5A.2, Y7A5A.t1, Y7A5A.t4, Y7A5A.t5, Y7A9D.62, Y7A9D.63, Y7A9D.65, Y7A9D.66, Y7A9D.t2, Y7A9D.t3, Y81G3A.1, Y82E9BL.12, Y82E9BR.19, Y82E9BR.27, Y82E9BR.3, Y82E9BR.30,
Y82E9BR.5, Y82E9BR.t1, Y87G2A.1, Y87G2A.18, Y87G2A.2, Y92C3A.5, Y92C3A.t3, Y92H12A.8, Y92H12A.t1, Y92H12BR.2, Y92H12BR.3, Y94H6A.10, Y94H6A.2, Y94H6A.3, Y94H6A.5, Y94H6A.t1, Y95B8A.14, Y95B8A.15, Y95B8A.t1, Y97E10AL.4, Y97E10AR.1, Y97E10AR.6, Y9C9A.111, yars-2, yif-1,
yju-2, zak-1, ZC123.10, ZC123.8, ZC13.1, ZC190.13, ZC196.4, ZC204.14, ZC21.10, ZC239.22, ZC239.6, ZC328.3, ZC328.5, ZC373.5, ZC395.12, ZC395.5, ZC404.17, ZC412.12, ZC412.5, ZC412.t1, ZC412.t2, ZC434.4, ZC434.9, ZC449.10, ZC449.7,
ZC449.t1, ZC455.14, ZC455.t1, ZC47.8, ZC477.15, ZC477.3, ZC477.4, ZC487.7, ZC504.13, ZC504.7, ZC504.9, ZC506.1, ZC513.15, ZC513.17, ZC513.18, ZC513.7, ZC64.17, ZC64.8, ZC8.6, zen-4, zfp-1, zfp-3, zfr-1, zip-1, zip-10,
zip-12, zip-2, zip-3, zip-4, zip-5, zip-6, zip-9, zipt-1, zipt-11, zipt-2.3, zipt-9, ZK1010.10, ZK1010.8, ZK1025.12, ZK1025.13, ZK1025.3, ZK1037.6, ZK1055.7, ZK1067.10, ZK1067.t1, ZK1098.2, ZK112.4, ZK1127.5, ZK1128.10, ZK1240.2,
ZK1240.5, ZK1240.6, ZK1240.9, ZK1251.14, ZK1251.3, ZK1290.14, ZK1290.22, ZK1290.5, ZK1307.1, ZK1320.2, ZK1320.3, ZK1320.9, ZK1321.1, ZK1321.4, ZK154.4, ZK154.5, ZK154.6, ZK154.8, ZK154.t3, ZK154.t4, ZK180.8, ZK185.3, ZK20.10, ZK228.3, ZK228.t1,
ZK262.17, ZK262.t1, ZK265.10, ZK265.11, ZK285.2, ZK287.7, ZK287.9, ZK377.13, ZK384.7, ZK40.7, ZK470.2, ZK484.10, ZK484.6, ZK484.9, ZK507.7, ZK546.18, ZK546.19, ZK546.20, ZK563.8, ZK563.t1, ZK593.13, ZK593.14, ZK593.2, ZK596.2, ZK617.10,
ZK617.14, ZK617.t1, ZK622.1, ZK622.4, ZK622.6, ZK622.8, ZK622.t1, ZK632.12, ZK637.14, ZK637.6, ZK643.2, ZK643.5, ZK643.9, ZK666.11, ZK666.15, ZK673.1, ZK678.11, ZK678.t1, ZK688.10, ZK688.5, ZK688.7, ZK697.16, ZK742.3, ZK757.7, ZK783.8,
ZK783.t1, ZK792.10, ZK795.2, ZK795.3, ZK816.3, ZK816.8, ZK816.9, ZK822.8, ZK822.t1, ZK829.13, ZK829.7, ZK836.7, ZK856.5, ZK858.6, ZK892.3, ZK896.5, ZK899.1, ZK899.10, ZK899.9, ZK899.t1, ZK909.3, ZK945.12, ZK945.13, ZK970.10, ZK970.11,
ZK973.8, ZK994.7, ZK994.t2, znf-207, znf-598, znf-782, ztf-13, ztf-17, ztf-27, ztf-3, ztf-7, ztf-9, zwl-1, zyg-11, zyg-8
